Organism: Homo sapiens
Source: Enrichr library Rare Diseases AutoRIF ARCHS4 Predictions
Set type: genes associated with a disease
Resource: https://amp.pharm.mssm.edu/geneshot/

Genes (200):
AC105402.2 ACADVL ACTN4 ADGRE2 AHR ALAS1 ALDH3A2 ANXA11 AP5Z1 APH1A ARAP1 ARHGAP27 ARHGAP4 ARL6IP4 ATG12 AUP1 AVPR1A BCAP31 BCL3 BZW2 C2CD2 C7 CAPNS1 CCND3 CDC37
CEBPB CHPF2 CIMIP2B CLCN7 CPT1A CSRNP1 CTDSP1 CYBA CYFIP1 CYP11A1 CYP11B1 CYP17A1 CYP21A2 DHCR24 DNM2 DPP7 EFHD2 EHBP1L1 ELF4 EML3 ERVV-1 ESYT2 FAM120A FASTK FCGR2B
FCGRT FDX1 FDXR FLII FOSL2 FOXO4 GAK GASK1B GATA6 GNA15 GNAI2 GNRHR GNS GPX1 GRAMD1B HBEGF HDAC10 HNRNPA1P36 HPGD HSD3B2 IFNGR2 IL13RA1 INF2 INTS6 IRAK1
IRAK3 IRF3 ITGA9 JAGN1 KCNQ1 KHNYN KLF16 LDLR LGALS9 LMF2 LMNA LYVE1 MACROH2A1 MAFK MAN2B1 MAN2C1 MAP3K5 MAP4K2 MAPK13 MAPKAPK2 MBOAT7 MC2R MCL1 MGAT1 MGAT4B
MGAT4EP MICALL2 MLLT10P2 MLXIP MSH4 MSN MTMR11 MVP MYO15B MYO9B NADK NAPRT NDOR1 NEK2P4 NR5A1 NUCB1 OAZ1 OGFR ORAI1 PACSIN2 PAPSS2 PARP4 PDCD6IP PIEZO1 PIM3
PLCB3 PLP2 PNPLA6 PPIF PPM1F PPP1R35 RAB20 RAB5C RAB5IF RELT RHOT2 RILP RNH1 RP11-1017G21.3 RP11-110I1.5 RP11-1114A5.6 RP11-4M23.4 RP11-578F21.6 RP13-122B23.9 RP4-635A23.3 RP5-1065J22.4 RPL5P33 RPL7L1P3 RPS6KA1 RPS6KA4
RUNX1 SBNO2 SCAMP2 SCAP SCARB1 SCARF1 SDF4 SERPINB6 SH2B3 SHKBP1 SLC38A10 SLC40A1 SLC6A6 SLC8B1 SMCR8 ST3GAL4 STAT6 STING1 STK40 STX8P1 STXBP2 SULT2A1 SZRD1 TAGLN2 TALDO1
TBXAS1 TCIRG1 TEP1 TICAM1 TLN1 TMBIM1 TMEM127 TMEM259 TNFRSF14 TNFRSF1A TNFSF13 TRABD TRAPPC10 TRMT1 TSPO TYK2 UBA7 UNC13D USF2 WASH2P WDR1 YDJC ZC3H12A ZNRF2 ZYX

Gene list: STAR syndrome
